microRNA set: chromosome condensation (GO:0030261)
Species: Rattus norvegicus
Database: miEAA, GO Annotations indirect mature

microRNAs (1):
- rno-miR-133a-5p
